Set: idiopathic epilepsy
Species: Homo sapiens
Database: Enrichr library DisGeNET
Set type: genes associated with a disease
Resource: https://www.disgenet.org

Genes (20):
- SCN1A (sodium voltage-gated channel alpha subunit 1)
- RBFOX3 (RNA binding fox-1 homolog 3)
- RBFOX1 (RNA binding fox-1 homolog 1)
- BFIS1 (benign familial infantile convulsions)
- SYN1 (synapsin I)
- CLCN1 (chloride voltage-gated channel 1)
- SCN2B (sodium voltage-gated channel beta subunit 2)
- VCP (valosin containing protein)
- KCNQ1 (potassium voltage-gated channel subfamily Q member 1)
- SCN2A (sodium voltage-gated channel alpha subunit 2)
- EFHC1 (EF-hand domain containing 1)
- KCNA3 (potassium voltage-gated channel subfamily A member 3)
- CHRNB2 (cholinergic receptor nicotinic beta 2 subunit)
- LGI1 (leucine rich glioma inactivated 1)
- KCNQ3 (potassium voltage-gated channel subfamily Q member 3)
- CLCN2 (chloride voltage-gated channel 2)
- KCNQ2 (potassium voltage-gated channel subfamily Q member 2)
- CASR (calcium sensing receptor)
- CHRNA4 (cholinergic receptor nicotinic alpha 4 subunit)
- BRD2 (bromodomain containing 2)
